# GLI1

Organism: Homo sapiens
Source: Enrichr library Transcription Factor PPIs
Set type: proteins that physically interact with the named protein or belong to its complex

Genes (41):
SAP18, WNT16, SUFU, PRKX, HDAC1, RAI1, NCOA3, SHH, CSNK1G3, CSNK1G1, PIAS1, SIN3A, NUMB, ITCH, PRKACB, BMP8A, UBC, BTRC, CSNK1G2, CSNK1D, GSK3B, ZIC1, CDK4, PTCH1, XBP1,
DYRK1A, CSNK1A1L, PRKACG, STK36, SMARCC2, FBXW11, PRKACA, HDAC2, CSNK1A1, CSNK1E, SMARCE1, BMP2, ZIC2, RPS6KB1, MYC, PRKY
